Organism: Homo sapiens
Source: TFLink, small- and large-scale evidence

Targets (3100):
A1CF, A3GALT2, A4GNT, AACS, AAK1, AAMP, AASDH, AASS, ABCA10, ABCA9, ABCC10, ABCC2, ABCC3, ABCC4, ABCE1, ABCF1, ABHD12, ABHD17A, ABHD17C, ABHD18, ABHD2, ABHD4, ABI2, ABLIM1, ABT1,
ACAD8, ACMSD, ACOT13, ACOT6, ACOT7, ACOX3, ACSL3, ACSM1, ACSM3, ACSS3, ACTL6A, ACTN1, ACTN3, ACTN4, ACTR1A, ACTR3, ACTR3C, ACY1, ADAM7, ADAM8, ADAMTS1, ADAMTS14, ADAMTS6, ADAP2, ADAT2,
ADCY6, ADD1, ADD3, ADGRF1, ADGRF4, ADGRG6, ADGRG7, ADH1B, ADH1C, ADH4, ADH5, ADH6, ADI1, ADIPOR1, ADK, ADM, ADORA1, ADPGK, ADRA1A, ADRA1B, ADTRP, AFAP1L1, AFDN, AFF4, AFG2A,
AGFG2, AGO2, AGR2, AGRN, AGT, AGTPBP1, AHCYL1, AHCYL2, AHNAK, AHR, AHSA1, AIG1, AJUBA, AK4, AK5, AK6, AKAP13, AKAP9, AKNA, AKR1B10, AKR1C3, AKR1C4, AKR1D1, AKTIP, ALCAM,
ALDH18A1, ALDH1A2, ALDH1B1, ALDH3B2, ALDH6A1, ALG1, ALG1L1P, ALG3, ALG9, AMBP, AMIGO2, AMN, AMOTL1, ANAPC1, ANAPC2, ANAPC7, ANG, ANGPTL1, ANGPTL3, ANK3, ANKDD1B, ANKHD1, ANKHD1-EIF4EBP3, ANKLE2, ANKRD1,
ANKRD2, ANKRD28, ANKRD31, ANKRD34A, ANKRD35, ANKRD40, ANKS4B, ANKUB1, ANLN, ANP32A, ANTXR2, ANXA1, ANXA10, ANXA11, ANXA13, ANXA2, ANXA7, AOAH, AOPEP, AP1AR, AP1G1, AP1M1, AP2B1, AP2S1, AP3B1,
AP3M1, AP3S2, APELA, APEX1, API5, APOC1, APOH, APOL1, APOL2, APP, APPBP2, AQP5, AQP7, AQP9, AQR, ARF6, ARFIP1, ARHGAP1, ARHGAP10, ARHGAP11A, ARHGAP15, ARHGAP18, ARHGAP24, ARHGAP25, ARHGAP26,
ARHGAP32, ARHGAP5, ARHGEF10, ARHGEF10L, ARHGEF12, ARHGEF15, ARHGEF28, ARHGEF38, ARHGEF7, ARID1B, ARID2, ARID3A, ARID4A, ARID4B, ARID5B, ARIH2, ARL14, ARL14EPL, ARL4A, ARMH4, ARPC2, ARRDC3, ARSB, ARSL, ASAP2,
ASCC1, ASGR2, ASH1L, ASMTL, ASPRV1, ASTE1, ASXL3, ATAD1, ATE1, ATF2, ATG10, ATG13, ATG14, ATG4B, ATL2, ATP10B, ATP11B, ATP13A4, ATP1B1, ATP2A2, ATP5F1A, ATP5F1EP2, ATP5MJ, ATP6AP2, ATP6V0A1,
ATP6V0A4, ATP6V1D, ATP6V1E2, ATP9B, ATRIP, ATXN1, ATXN10, ATXN2, ATXN7, ATXN7L1, ATXN7L3B, AURKB, AXDND1, AXL, AZI2, AZIN1, B3GALNT2, B3GALT4, B3GALT5, B4GALT7, BAALC, BACE1, BACH1, BAIAP2L2, BAK1,
BAMBI, BANF1, BANK1, BATF2, BAZ1A, BAZ2B, BBC3, BBOF1, BBOX1, BBS4, BBX, BCAM, BCAP29, BCAR1, BCAR3, BCL10, BCL2L1, BCL2L15, BCL2L2, BCL6, BCL9, BCL9L, BCO1, BCOR, BDH1,
BEGAIN, BHLHE40, BHLHE41, BICC1, BICD1, BICRAL, BIRC3, BKGD, BLCAP, BLOC1S1, BLOC1S6, BLZF1, BMAL2, BMI1, BMP4, BMPER, BMPR1B, BNC1, BORCS8, BPGM, BPTF, BRAP, BRD7, BRD8, BRIP1,
BRMS1L, BRWD1, BTBD16, BTBD19, BTBD3, BTF3, BTF3L4, BTRC, BUB1, BUD13, BUD23, C10orf67, C10orf90, C11orf52, C12orf76, C15orf62, C19orf33, C1D, C1GALT1, C1orf116, C1orf141, C1orf21, C1orf226, C1orf74, C20orf204,
C2CD2, C2CD4D, C2CD5, C2orf76, C4BPA, C4orf36, C4orf46, C4orf51, C5, C5orf15, C6orf58, C6orf62, C8A, C8B, C8orf33, C8orf44, C9, C9orf72, C9orf78, CABCOCO1, CABLES1, CACNA1A, CACNA1D, CACNB1, CACYBP,
CADM2, CADPS, CAGE1, CALM1, CALM2, CALM3, CAMK1, CAMK2D, CAMKMT, CAPG, CAPN13, CAPN2, CAPN8, CAPZA2, CARD10, CARD6, CARM1, CARMIL1, CASD1, CASK, CASP5, CASP8, CATSPERD, CBLC, CBX1,
CBX5, CCAR1, CCAR2, CCDC14, CCDC150, CCDC152, CCDC159, CCDC190, CCDC192, CCDC195, CCDC196, CCDC198, CCDC3, CCDC57, CCDC59, CCDC6, CCDC66, CCDC85B, CCDC97, CCNB1, CCND3, CCNG1, CCNG2, CCNH, CCNI,
CCNL1, CCNT1, CCNT2, CCNYL1, CCR10, CCSER2, CCT2, CCT3, CCT4, CCT6A, CCT6B, CCT8, CD109, CD274, CD2AP, CD2BP2, CD44, CD46, CD55, CD74, CD81, CDC123, CDC25C, CDC37L1, CDC42BPA,
CDC42EP1, CDC42EP3, CDC42EP4, CDC6, CDCA7, CDH12, CDH16, CDH17, CDH20, CDH26, CDHR2, CDIN1, CDK12, CDK15, CDK17, CDK5RAP1, CDK6, CDKAL1, CDKL1, CDKL3, CDKN2AIP, CDKN2C, CDS1, CDV3, CDYL,
CEACAM3, CEBPZ, CEBPZOS, CELF1, CELSR1, CENATAC, CENPBD1P, CENPE, CENPK, CENPM, CENPX, CEP112, CEP120, CEP126, CEP135, CEP152, CEP170B, CEP250, CEP350, CEP44, CEP63, CEP68, CEP85L, CEP95, CFAP221,
CFAP251, CFAP298, CFAP298-TCP10L, CFAP36, CFDP1, CFLAR, CGRRF1, CHAF1A, CHCT1, CHD1, CHD2, CHD3, CHD9, CHEK2, CHML, CHMP4A, CHP1, CHRM3, CHRNA9, CHST11, CHST9, CIAO2A, CIT, CKAP2, CKAP2L,
CKS1B, CLASP1, CLCF1, CLCN2, CLCN4, CLCN6, CLDN10, CLDN12, CLDN2, CLDN6, CLIC5, CLIP2, CLIP4, CLK1, CLK4, CLNK, CLOCK, CLPX, CLSPN, CLTC, CLTRN, CLYBL, CMC2, CMPK2, CMTR1,
CNIH3, CNKSR3, CNNM3, CNOT1, CNOT11, CNOT9, CNTD1, CNTNAP1, COG1, COG4, COL14A1, COL17A1, COL1A2, COL27A1, COL4A5, COL4A6, COL5A2, COMMD2, COMMD4, COPB1, COPB2, COPS4, COPS7B, COPS8, COQ10B,
COQ2, COQ5, COQ6, COQ7, CORO1C, COX11, COX16, COX19, COX20, COX4I1, COX6A1, CP, CPA4, CPE, CPED1, CPLANE2, CPM, CPN1, CPNE1, CPOX, CPSF1, CPSF6, CPSF7, CRB2, CRB3,
CRBN, CREB1, CREB3L2, CREB5, CREBBP, CREM, CRLF2, CRTAM, CRYAB, CRYZ, CRYZL1, CS, CSDE1, CSF2, CSNK1G3, CSNK2B, CSRNP1, CST5, CSTF2T, CTDSP1, CTDSPL2, CTNNBIP1, CTNNBL1, CTNND1, CTPS1,
CTSA, CTSC, CTSS, CTU2, CTXN2, CUBN, CUEDC1, CUL4A, CUL9, CWC25, CWF19L1, CX3CL1, CXADR, CXCL2, CXCL3, CXCL5, CXCL8, CYB5A, CYB5R3, CYB5R4, CYP1B1, CYP26A1, CYP2B6, CYP2C18, CYP2C9,
CYP2E1, CYP4B1, CYP8B1, CYREN, CYRIB, CYTH1, CYTIP, CZIB, DAAM1, DAB2, DAD1, DAPP1, DBF4, DBI, DBNL, DCAF1, DCAF11, DCAF16, DCAF5, DCAF8L2, DCBLD2, DCDC2, DCTN1, DCUN1D3, DCUN1D4,
DDC, DDI2, DDX17, DDX18, DDX19A, DDX39B, DDX41, DDX42, DDX47, DDX5, DDX51, DDX55, DDX6, DDX60, DEAF1, DECR1, DEDD2, DELE1, DENND10, DENND2B, DENND3, DENND5A, DENND6A, DENR, DEPDC1B,
DEPDC5, DEPP1, DEPTOR, DERA, DESI1, DGLUCY, DGUOK, DHRS1, DHRS13, DHX15, DHX29, DHX36, DHX40, DHX9, DICER1, DIO1, DIO2, DIP2C-AS1, DIXDC1, DKK1, DKK2, DLC1, DLEU1, DLG1, DLG2,
DMAC2, DMAC2L, DMAP1, DMD, DMRT2, DMTF1, DMTN, DNAAF19, DNAAF5, DNAAF6, DNAAF9, DNAH12, DNAH5, DNAH9, DNAJB11, DNAJB12, DNAJB2, DNAJB4, DNAJB9, DNAJC1, DNAJC10, DNAJC13, DNAJC16, DNAJC19, DNAJC2,
DNAJC30, DNMBP, DNTTIP2, DOCK10, DOCK7, DOCK9, DOLPP1, DONSON, DOP1B, DORIP1, DPF3, DPH3, DPP3, DPP4, DPYSL3, DRC10, DRC2, DRC7, DRC8, DRC9, DSCAML1, DSP, DST, DTL, DTNA,
DTWD2, DTX3L, DUS2, DUSP1, DUSP10, DUSP19, DUSP5, DUSP6, DXO, DYNC1H1, DYNC1I2, DYNLRB1, DYNLT4, DZANK1, DZIP1L, E2F6, EAF2, EARS2, ECD, ECE2, ECHDC1, ECT2, EDEM1, EDEM2, EDEM3,
EDN1, EDRF1, EEF1AKMT4, EEF1AKMT4-ECE2, EEF1B2, EEF1E1, EEF1E1-BLOC1S5, EEPD1, EFCAB14, EFCAB6, EFCAB7, EFHB, EFHC1, EFNA5, EFTUD2, EGF, EGR1, EHBP1L1, EHD1, EHD4, EHF, EI24, EIF1, EIF1AD, EIF2A,
EIF2AK3, EIF2B1, EIF2D, EIF2S1, EIF3A, EIF3B, EIF3E, EIF3F, EIF3J, EIF3K, EIF4A2, EIF4E2, EIF4G1, EIF4G2, EIF4G3, EIF5A2, EIF6, ELF1, ELF3, ELK4, ELL2, ELMOD3, ELOVL6, ELP3, EMC3,
EMC9, EMP1, ENAH, ENC1, ENDOD1, ENKUR, ENO1, ENO4, ENPP3, ENTPD4, ENTPD6, EOGT, EP300, EPB41L1, EPB41L5, EPC1, EPCAM, EPDR1, EPHA4, EPS8, EPSTI1, ERAP1, ERBB2, ERBIN, ERCC1,
ERCC5, EREG, ERH, ERI2, ERLN, ERP27, ERRFI1, ESD, ESPNL, ESRP1, ESRP2, ESYT1, ETF1, ETFA, ETFDH, ETS2, ETV1, ETV4, EVA1A, EVA1B, EXD2, EXD3, EXOC2, EXOC3L4, EXOC6,
EXOSC5, EXOSC8, EXPH5, EYS, F11, F11R, F13B, F2, F2RL1, FAAP20, FABP3, FAF1, FAF2, FAM107B, FAM110C, FAM131A, FAM13A, FAM149A, FAM149B1, FAM161B, FAM162A, FAM168A, FAM168B, FAM174B, FAM187A,
FAM20C, FAM3C, FAM47E, FAM53A, FAM53C, FAM9B, FANCD2, FANCD2OS, FANCI, FANK1, FARP2, FAS, FASTKD4, FAT1, FAU, FAXC, FBXL5, FBXL9P, FBXO17, FBXO38, FBXO4, FBXO45, FBXO8, FBXW2, FBXW7,
FCGRT, FCRL2, FCSK, FDFT1, FERMT1, FERMT2, FETUB, FEZ2, FGA, FGB, FGD3, FGD6, FGF14, FGF5, FGFR1, FGFR4, FGL1, FH, FHL2, FHOD3, FIBP, FIP1L1, FKBP14, FKBP2, FKBP5,
FLRT2, FLRT3, FLVCR1, FMC1, FMN1, FN1, FNDC4, FNIP2, FNTB, FOLR1, FOS, FOXA3, FOXC2, FOXJ3, FOXP1, FOXP2, FOXQ1, FOXRED1, FRK, FRMD3, FRMD4A, FRMD4B, FRMD6, FRMPD2, FRRS1,
FRYL, FSBP, FSIP1, FTCD, FTL, FTO, FTSJ1, FUBP1, FXN, FXR2, FXYD2, FYN, FZD1, FZD4, FZD8, G0S2, G3BP1, G3BP2, G6PC3, GABBR1, GADD45A, GADD45B, GAL3ST1, GALM, GALNT10,
GALNT6, GALNT7, GALNT9, GAR1, GARIN1B, GARIN2, GARNL3, GARS1, GART, GAS2, GATAD2B, GATC, GBA1, GBF1, GBP1, GC, GCH1, GCKR, GCN1, GCNT2, GCNT3, GDA, GDE1, GDF5, GDF9,
GEMIN4, GEMIN8, GFAP, GFI1B, GGA1, GHRHR, GIMAP2, GIN1, GIPC1, GIPC2, GJB1, GJB4, GJB5, GJC1, GLA, GLB1, GLDN, GLG1, GLI2, GLI3, GLIS2, GLIS3, GLMP, GLO1, GLOD4,
GLRX, GLS, GLTPD2, GLYCTK, GMFB, GMNN, GMPR, GNG11, GNL1, GNPDA1, GNPTG, GOLGA1, GOLGA3, GOLGA5, GOLGA7B, GOLM1, GOLPH3L, GOLT1A, GORAB, GPAT3, GPATCH2, GPATCH3, GPBAR1, GPBP1, GPBP1L1,
GPCPD1, GPD1, GPR108, GPR141, GPR160, GPR39, GPR87, GPRC5C, GPX1, GPX2, GRAMD2B, GRB7, GREB1, GRHL2, GRIPAP1, GRK5, GRPEL2, GSDMC, GSE1, GSG1, GSKIP, GSPT2, GSTA2, GSTK1, GSTM3,
GSTP1, GTF2A1, GTF2E1, GTF2H1, GTF2H3, GTF2H4, GTF2I, GTF3C1, GTF3C2, GTF3C5, GTPBP4, GUCA2A, GUCA2B, GUCD1, H1-4, H2AC11, H2AC14, H2AC4, H2AC6, H2AC7, H2AZ2, H2BC11, H2BC13, H2BC14, H2BC15,
H2BC3, H2BC4, H2BC5, H3C1, H4C1, HABP2, HACD2, HADHA, HAGH, HAPLN1, HAS2, HAUS4, HAVCR1, HAX1, HBP1, HDAC2, HDAC6, HDGFL3, HEATR1, HECTD1, HELLS, HELQ, HELZ, HERC4, HERC5,
HES1, HEXA, HEXB, HEXIM2, HFE, HGD, HGFAC, HIF1A, HIGD2A, HIKESHI, HK1, HKDC1, HMG20A, HMGB1, HMGB4, HMGCR, HMGCS1, HMGN4, HMGN5, HMOX1, HMOX2, HNF1A, HNF4A, HNF4G, HNMT,
HNRNPA0, HNRNPAB, HNRNPC, HNRNPH2, HNRNPK, HNRNPL, HNRNPLL, HNRNPM, HNRNPR, HNRNPU, HNRNPUL1, HOGA1, HOXA10, HP1BP3, HPS3, HPS4, HPS5, HRG, HRH1, HS3ST1, HSCB, HSD17B2, HSD17B4, HSP90B1, HSPA12A,
HSPA2, HSPA4, HSPA9, HSPB1, HSPE1, HSPE1-MOB4, HTR7, HUWE1, IARS1, IARS2, IBTK, ICAM2, ICE1, ID1, ID2, IDE, IDH1, IDH2, IDH3A, IDH3B, IER5, IFFO2, IFI16, IFIT3, IFRD1,
IFT122, IFT52, IFT56, IGDCC4, IGF1R, IGF2BP2, IGFBP1, IGFL2, IGHMBP2, IGSF8, IKBKG, IL18, IL1RAP, IL2, IL31RA, IL4R, IL7, ILK, IMPDH2, INAVA, INCENP, INF2, ING1, INO80B, INO80B-WBP1,
INPP5A, INPP5F, INS, INSIG2, INTS10, INTS2, INTS7, INTU, IP6K2, IPMK, IPO11, IPO5, IPO7, IQCB1, IQGAP2, IRAG1, IRF2BP1, IRF2BP2, IRS1, ISCA2, ISL1, ISOC2, ISX, ISY1, ITCH,
ITGA1, ITGA2, ITGA3, ITGA7, ITGB1, ITGB3BP, ITGB5, ITGB6, ITGB8, ITGBL1, ITIH1, ITPKC, ITPRID2, ITPRIP, ITSN1, IVNS1ABP, JADE2, JKAMP, JMJD1C, JUP, KANK2, KANSL3, KARS1, KAT8, KATNBL1,
KATNIP, KAZALD1, KBTBD2, KBTBD3, KBTBD4, KCNG3, KCNIP4, KCNJ16, KCNJ2, KCTD10, KCTD20, KCTD4, KDM3A, KDM3B, KEL, KHDC4, KHK, KIAA0319, KIAA1217, KIAA1671, KIAA2012, KIF11, KIF12, KIF13A, KIF14,
KIF15, KIF16B, KIF20A, KIF20B, KIF23, KIF5B, KIFBP, KIFC3, KIN, KLB, KLC4, KLF4, KLF6, KLHDC2, KLHDC4, KLHDC7A, KLHL12, KLHL20, KLHL3, KLHL4, KLHL41, KLHL5, KLLN, KMO, KMT2A,
KMT2E, KNTC1, KPNA4, KPNA6, KPTN, KRABD3, KRCC1, KRR1, KRT13, KRT15, KRT19, KRT222, KRT7, KRT80, KRT86, KRTAP2-3, KRTAP2-4, KRTAP3-1, KRTAP4-6, KRTAP4-7, KTN1, KXD1, KYNU, L1TD1, LAD1,
LAIR1, LAMA1, LAMA4, LAMB1, LAMB3, LAMC1, LAPTM4A, LARP1, LARP1B, LARP7, LARS1, LASP1, LBR, LCA5L, LCOR, LDLR, LEAP2, LEMD2, LETM2, LETMD1, LFNG, LGALS12, LGALS2, LGALS4, LGALS8,
LGI1, LGMN, LIAS, LIMA1, LIMCH1, LIMS1, LIN37, LIN52, LIN54, LINC03040, LIPC, LIPG, LIPH, LLGL2, LMAN2, LMBR1L, LMNB2, LMNTD2, LMO7, LNPEP, LNPK, LOC402624, LONP1, LONRF1, LOXL4,
LPAR1, LPCAT4, LPIN2, LPP, LPXN, LRAT, LRATD1, LRATD2, LRIG3, LRMDA, LRP10, LRP2BP, LRP6, LRP8, LRPPRC, LRRC1, LRRC14, LRRC28, LRRC3, LRRC31, LRRC41, LRRC45, LRRC8C, LRRCC1, LRRFIP2,
LSM8, LTAP1, LTBP1, LTN1, LUC7L2, LUC7L3, LYNX1, LYPD1, LYRM1, LYRM7, LYZ, LZIC, MAB21L3, MACC1, MACROD2, MAF, MAGI2, MAGI3, MAGOH, MAGOHB, MAIP1, MAL2, MALRD1, MALT1, MAML2,
MAML3, MAN2A1, MANBAL, MANSC1, MAP2K6, MAP3K10, MAP3K3, MAP3K4, MAP3K5, MAP3K9, MAP4K3, MAPK10, MAPK8IP3, MAPKAPK5, MARCHF10, MARCHF6, MARK3, MARS1, MASP1, MATCAP2, MATR3, MBD2, MBD4, MBNL1, MBOAT2,
MBOAT4, MBP, MBTD1, MCC, MCCC2, MCEE, MCF2L, MCM10, MCM3, MCM3AP, MCMDC2, MCPH1, MCRS1, MCTP2, MDH1, MDM4, MDN1, MECOM, MED1, MED13, MED15, MED19, MED23, MED6, MED9,
MEF2B, MEF2C, MEGF8, MEGF9, MEIS1, MEIS2, MELTF, MERTK, MET, METTL13, METTL14, METTL15, METTL25, MEX3C, MFF, MGAT4B, MGLL, MGME1, MIA2, MIB2, MICU1, MIEN1, MIOS, MITF, MIX23,
MKKS, MKLN1, MLEC, MLIP, MLLT3, MLPH, MMP1, MMP10, MMP13, MMP7, MNAT1, MNX1, MOK, MORF4L1, MPHOSPH10, MPHOSPH9, MPLKIP, MPP1, MPPE1, MPZL2, MPZL3, MRC2, MRM3, MRPL13, MRPL15,
MRPL2, MRPL21, MRPL3, MRPL39, MRPL44, MRPL49, MRPL53, MRPL55, MRPS12, MRPS14, MRPS23, MRPS31, MRPS33, MRS2, MSANTD3, MSH5, MSMO1, MT-CYB, MT-ND1, MT-ND3, MT-ND4, MT-ND4L, MT-ND5, MT-ND6, MT1F,
MT1M, MT2A, MTAP, MTBP, MTCL2, MTCL3, MTERF4, MTF2, MTFR1, MTHFD1L, MTHFD2L, MTHFS, MTHFSD, MTIF2, MTIF3, MTMR11, MTMR2, MTMR4, MTMR9, MTO1, MTOR, MTR, MTREX, MTRF1L, MTRR,
MTTP, MTUS1, MTX2, MUC1, MYDGF, MYL12A, MYO16, MYO18A, MYO18B, MYO19, MYO1H, MYO5B, MYO9A, MYOCD, MYOF, MYSM1, MZT2B, N4BP1, N4BP2L1, NAA25, NAA30, NAA40, NAALADL2, NAGPA, NAP1L1,
NAPA, NAT8, NAV2, NAV3, NBPF12, NCAPG, NCAPG2, NCBP2, NCBP2AS2, NCBP3, NCEH1, NCKAP5, NCOA3, NCOA7, NDC80, NDNF, NDOR1, NDP, NDRG1, NDUFA10, NDUFA3, NDUFAF5, NDUFB4, NDUFB5, NDUFS1,
NDUFS3, NDUFS7, NDUFV1, NDUFV2, NEDD1, NEDD4, NEDD4L, NEGR1, NEK11, NEK6, NEK9, NELFA, NEMF, NET1, NEURL2, NEURL3, NF1, NFASC, NFATC4, NFE2L2, NFKBIZ, NFX1, NFXL1, NGDN, NHEJ1,
NHERF4, NHSL1, NICOL1, NINL, NIPAL3, NIPBL, NIPSNAP1, NLGN1, NLRX1, NME1, NME2, NME7, NMNAT1, NMNAT2, NMT1, NNMT, NOC4L, NOCT, NOL10, NOL11, NOL12, NOL4, NOL7, NOL9, NOM1,
NOP16, NOP58, NOP9, NOXA1, NPC1L1, NPC2, NPIPB8, NPM1, NPM3, NPTN, NPY1R, NQO2, NR0B2, NR1D1, NR2C1, NR2E3, NR2F1, NR2F2, NR2F6, NR5A2, NR6A1, NRBF2, NRL, NRP1, NRP2,
NRXN3, NSA2, NSD2, NSF, NSFL1C, NSL1, NSMCE2, NSUN4, NSUN6, NT5C3A, NT5DC3, NT5E, NTM, NTNG1, NTS, NUBPL, NUCB2, NUCKS1, NUDT5, NUDT6, NUDT9, NUMB, NUP107, NUP153, NUP155,
NUP205, NUP214, NUP54, NUP58, NUPR1, NUSAP1, NVL, NXN, NXT1, OCIAD2, OCLN, ODR4, OGA, OGFRL1, OGT, OIP5, OLFML2B, OPTN, OR6J1, ORC2, ORC5, OSBPL10, OSER1, OSGEP, OTULINL,
OVGP1, OXNAD1, OXR1, P2RY6, P4HA2, PACRG, PACSIN2, PADI1, PAFAH1B1, PAFAH2, PAICS, PAIP1, PAK4, PALM2AKAP2, PALMD, PANK3, PAPOLA, PAPOLG, PAQR5, PAQR7, PAQR9, PARD3, PARD6B, PARL, PARN,
PARP2, PARP6, PBLD, PBRM1, PBX1, PCBD1, PCCA, PCDH17, PCDH7, PCDHB2, PCID2, PCK1, PCM1, PCNX4, PCSK9, PDCD1LG2, PDCD2, PDE11A, PDE4B, PDE4D, PDE6D, PDE9A, PDGFRA, PDK3, PDLIM5,
PDLIM7, PDP1, PDS5A, PDXK, PDZD7, PDZD8, PDZK1IP1, PEAK1, PECR, PELO, PELP1, PES1, PET100, PEX1, PEX13, PEX16, PEX3, PEX39, PFAS, PFDN6, PFKFB2, PFKFB3, PFKM, PFN2, PGAP1,
PGAP3, PGC, PGM2L1, PGP, PGRMC2, PHC1, PHC3, PHF12, PHF13, PHKB, PHLDB1, PHLDB2, PI3, PIAS3, PICALM, PIGG, PIGH, PIGL, PIGT, PIK3AP1, PIK3C2A, PIK3R1, PIK3R3, PIK3R4, PIKFYVE,
PIM1, PIN1, PIP4K2C, PISD, PIWIL2, PJA2, PKHD1, PKIB, PKM, PKP2, PLA1A, PLA2G12B, PLA2G6, PLAAT3, PLAU, PLCB2, PLCB4, PLCD1, PLCD4, PLCXD2, PLD1, PLEK2, PLEKHA6, PLEKHA8, PLEKHB2,
PLEKHG3, PLEKHG7, PLEKHM1, PLK2, PLLP, PLOD3, PLPBP, PLPP5, PLPPR1, PLS1, PLS3, PLSCR1, PMEL, PMEPA1, PMF1, PMM1, PMVK, PNKD, PNN, PNPLA6, PNPLA8, POGZ, POLA2, POLD3, POLD4,
POLDIP2, POLDIP3, POLE, POLQ, POLR1G, POLR1H, POLR2A, POLR2B, POLR3A, POLR3E, POLR3F, POM121, POP4, POT1, POU6F2, PPAT, PPCDC, PPFIA1, PPFIA2, PPFIBP2, PPIA, PPID, PPIL3, PPIL4, PPIP5K2,
PPP1R11, PPP1R12B, PPP1R13L, PPP1R21, PPP1R3B, PPP2CB, PPP2R2D, PPP2R5A, PPP2R5D, PPP3CA, PPP4R1, PPP4R3A, PPP5D1P, PPRC1, PPWD1, PRAG1, PRCC, PRDM1, PRDM10, PRDM11, PRDM4, PRDM8, PRDX3, PRELID3A, PREPL,
PRICKLE4, PRKAA2, PRKAB1, PRKACB, PRKAR1A, PRKCE, PRKCH, PRKD3, PRKDC, PRKRIP1, PRLR, PRMT1, PRMT5, PRMT9, PROC, PRODH2, PROM1, PROM2, PROSER2, PRP4K, PRPF31, PRPF38A, PRPF39, PRPF40B, PRR11,
PRR15, PRR3, PRR5, PRR5-ARHGAP8, PRR5L, PRRC2C, PRRT1B, PRRT3, PRSS22, PRTG, PSIP1, PSMA3, PSMB2, PSMB3, PSMB9, PSMC2, PSMC3, PSMC4, PSMC5, PSMC6, PSMD3, PSMD7, PSME4, PSMF1, PSMG4,
PTBP1, PTEN, PTGES3, PTK2, PTK2B, PTP4A1, PTPN12, PTPN13, PTPN14, PTPRA, PTPRG, PTPRH, PTPRK, PTPRM, PTPRS, PTRH2, PTX3, PUF60, PUM1, PUM3, PUS10, PXK, PXT1, PYGB, PYROXD2,
QDPR, QRSL1, QTRT2, R3HDM1, RAB11FIP5, RAB33B, RAB3IL1, RAB3IP, RAB43, RAB4A, RAB5B, RABGAP1L, RABGGTA, RABGGTB, RABL3, RACGAP1, RAD17, RAD23B, RAD51AP2, RAD51B, RAD51C, RAD54B, RAF1, RAI14, RALGPS2,
RAP2B, RASA2, RASAL2, RASSF6, RASSF7, RBBP4, RBBP5, RBBP8, RBBP8NL, RBCK1, RBIS, RBL2, RBM23, RBM25, RBM26, RBM27, RBM39, RBM42, RBM47, RBM48, RBP4, RBPJ, RBPMS, RC3H1, RCC2,
RCOR1, RCSD1, RDH10, RDX, RECQL4, RECQL5, RELB, RELL1, REPIN1, RERE, RERGL, RESF1, RETSAT, REV3L, REXO4, REXO5, RFC1, RFC4, RFESD, RFT1, RFX2, RFX6, RFXANK, RGS2, RGS20,
RGS21, RGS22, RGS9, RHBG, RHEB, RHOBTB1, RHOBTB2, RHOBTB3, RHOD, RHOF, RHOQ, RIC1, RIC8B, RICTOR, RIN1, RIN2, RIN3, RIOK1, RIOK2, RIOX1, RIOX2, RIPK4, RIT1, RMDN1, RNASE4,
RNASEH1, RND3, RNF10, RNF111, RNF121, RNF13, RNF145, RNF166, RNF182, RNF186, RNF2, RNF43, RNFT1, RNPC3, RNPEPL1, ROCK2, ROS1, RPA1, RPH3AL, RPL10A, RPL14, RPL23, RPL27, RPL35A, RPL37,
RPL4, RPL7, RPL9, RPN2, RPRD1B, RPS14, RPS18, RPS19, RPS27, RPS6KA5, RRAS2, RRBP1, RREB1, RRM1, RRM2, RRP1, RRP15, RSKR, RSPH14, RSRC2, RSU1, RTF1, RTKN, RTN4, RTN4IP1,
RTTN, RUBCN, RUFY3, RUNX1, RUVBL1, RXFP1, RYR2, RYR3, S100A10, S100A11, S100A16, S100A2, S100A6, SACK1A, SACK1B, SACK1D, SAFB, SAMD13, SAMD4A, SAP30BP, SAR1A, SARM1, SART3, SASH1, SAT1,
SAV1, SBF2, SCAF11, SCAF4, SCAMP3, SCARB2, SCFD2, SCG5, SCN8A, SCOC, SCUBE2, SCYL3, SDAD1, SDCBP2, SDCCAG8, SDHAF2, SDHD, SDR16C5, SEC13, SEC22B, SEC23B, SEC24A, SEC24C, SEC24D, SEC31A,
SEC61A1, SEC62, SEL1L, SEL1L2, SEL1L3, SEMA3A, SEMA3C, SEMA4B, SEMA4G, SEMA6A, SEMA6B, SENP1, SENP2, SENP5, SENP7, SEPHS2, SEPTIN11, SEPTIN9, SERINC5, SERP1, SERPINA1, SERPINA10, SERPINA4, SERPINA5, SERPINF2,
SESN1, SET, SETD2, SETD5, SETD7, SF1, SF3A3, SF3B1, SF3B3, SFI1, SFPQ, SFR1, SFSWAP, SFT2D3, SFTA2, SFTA3, SFXN1, SGIP1, SGK2, SGMS2, SGPP1, SGSM1, SH2D4A, SH2D5, SH2D6,
SH3BGR, SH3BGRL3, SH3BP2, SH3BP4, SH3RF1, SH3RF2, SH3TC1, SHANK1, SHANK2, SHC4, SHCBP1, SHFL, SHH, SHLD2, SHLD3, SHOC2, SIGIRR, SIGLECL1, SIK2, SIL1, SIN3B, SIPA1L3, SIX4, SKA1, SKA2,
SKAP1, SKIC8, SKIL, SLAIN2, SLC11A2, SLC12A1, SLC12A2, SLC12A6, SLC13A2, SLC14A1, SLC15A4, SLC16A11, SLC16A5, SLC17A1, SLC17A4, SLC18B1, SLC20A1, SLC20A2, SLC22A11, SLC22A13, SLC22A5, SLC22A8, SLC23A1, SLC25A12, SLC25A19,
SLC25A20, SLC25A28, SLC25A36, SLC25A42, SLC25A45, SLC25A48, SLC26A1, SLC26A11, SLC29A2, SLC29A3, SLC2A13, SLC2A4RG, SLC30A9, SLC33A1, SLC34A1, SLC35D4, SLC35E1, SLC35F2, SLC37A2, SLC38A1, SLC38A10, SLC38A11, SLC38A2, SLC38A8, SLC38A9,
SLC39A14, SLC39A2, SLC40A1, SLC44A4, SLC45A4, SLC4A1AP, SLC4A2, SLC4A4, SLC50A1, SLC51B, SLC5A2, SLC5A9, SLC75A1, SLC7A11, SLC7A2, SLC7A7, SLCO4A1, SLCO5A1, SLF1, SLFN12, SLIT2, SLMAP, SLPI, SLTM, SLX4IP,
SMAD1, SMAD3, SMAD7, SMAGP, SMARCAD1, SMARCC1, SMC4, SMCHD1, SMG1, SMG7, SMG8, SMIM13, SMIM14, SMIM15, SMIM31, SMIM35, SMIM36, SMLR1, SMPD1, SMPD4, SMTN, SMU1, SMYD3, SMYD4, SNAPC5,
SNORC, SNRNP40, SNRPC, SNRPD3, SNTB1, SNX1, SNX25, SNX5, SOAT1, SOAT2, SOCS4, SOD2, SON, SORBS1, SORBS2, SORBS3, SORCS1, SORL1, SOX12, SOX2, SP1, SP140, SP3, SPACA1, SPAG17,
SPAG9, SPATA17, SPATA2, SPATS2L, SPC25, SPDEF, SPECC1L, SPG7, SPHK1, SPINK1, SPINK13, SPINK5, SPINT2, SPNS1, SPNS2, SPOCD1, SPON2, SPP1, SPRED2, SPRR3, SPRY1, SPSB2, SPTLC1, SPTSSB, SQLE,
SRC, SREK1, SRGAP3, SRI, SRP54, SRP68, SRPK1, SRPRA, SRRM1, SRSF1, SRSF10, SRSF11, SRSF5, SRSF7, SSB, SSBP1, SSNA1, SSR3, SSU72, ST13, ST20, ST3GAL6, ST6GALNAC1, ST8SIA1, ST8SIA6,
STAG1, STAM, STAP2, STARD13, STARD7, STAT1, STAT3, STAT4, STAT5B, STING1, STK17A, STK17B, STK31, STK40, STPG1, STPG4, STRADA, STRIP1, STRIP2, STRN3, STT3A, STT3B, STX18, STX19, STX1A,
STX3, STXBP1, STXBP4, STXBP6, SUB1, SUCLG1, SUFU, SUGCT, SULT1E1, SUN3, SUOX, SUPT20H, SUPT3H, SUPT4H1, SUPT7L, SUPV3L1, SUSD1, SV2A, SVIL, SWSAP1, SYMPK, SYNCRIP, SYNE1, SYNE2, SYNRG,
SYPL1, SYT12, SYT8, SYTL5, SYVN1, TAAR5, TACO1, TACSTD2, TADA1, TAF1, TAF11, TAF12, TAF1D, TAF6L, TAF8, TAF9, TANK, TAP1, TAPT1, TARDBP, TARS1, TARS2, TASOR, TASOR2, TASP1,
TATDN3, TBC1D1, TBC1D10A, TBC1D23, TBC1D9, TBCA, TBCC, TBCCD1, TBCE, TBCK, TBL1X, TBL1XR1, TBL3, TBPL1, TBX15, TBXAS1, TCEANC, TCERG1, TCF12, TCF7L2, TCN1, TCN2, TCP1, TCP11L2, TDP2,
TEC, TEDC1, TEFM, TEP1, TERF1, TERF2, TEX12, TEX14, TEX15, TEX55, TFDP2, TFEC, TFF1, TFIP11, TFPI, TFPT, TFRC, TGFB2, TGFBI, TGFBR2, TGM2, TGS1, THADA, THAP1, THAP2,
THAP5, THAP9, THBS1, THG1L, THOC1, THOC6, THUMPD1, THYN1, TIA1, TIAM2, TICAM2, TIGD1, TIMM29, TINAG, TINAGL1, TINF2, TIPARP, TJP2, TJP3, TK2, TLCD1, TLE4, TLL1, TLNRD1, TLR1,
TLR4, TLR6, TM2D1, TM4SF1, TM4SF4, TM9SF3, TM9SF4, TMA16, TMBIM1, TMBIM6, TMCO1, TMCO4, TMED10, TMED6, TMED7, TMEM105, TMEM114, TMEM123, TMEM126A, TMEM126B, TMEM135, TMEM139, TMEM147, TMEM154, TMEM156,
TMEM183A, TMEM186, TMEM192, TMEM200B, TMEM203, TMEM208, TMEM213, TMEM218, TMEM222, TMEM237, TMEM242, TMEM258, TMEM260, TMEM269, TMEM39A, TMEM41A, TMEM54, TMEM62, TMEM63B, TMEM67, TMEM69, TMEM72, TMEM86B, TMEM9, TMOD3,
TMPO, TMPPE, TMPRSS11E, TMPRSS13, TMPRSS4, TMSB4X, TMTC1, TMUB2, TMX2, TNFRSF10D, TNFSF15, TNFSF18, TNIP1, TNIP2, TNIP3, TNPO1, TNRC18, TNRC6A, TNRC6B, TNS3, TOB1, TOE1, TOGARAM1, TOMM6, TOP2A,
TOP2B, TOP3B, TOPBP1, TOR1AIP2, TOX4, TPM1, TPM4, TPR, TPST2, TRA2A, TRABD2A, TRAF4, TRAF5, TRAM1, TRAPPC13, TRAPPC6A, TRAPPC6B, TRAV13-2, TRBJ2-1, TRBJ2-2, TRBJ2-2P, TRBV12-5, TRDMT1, TRDV3, TREX1,
TRIAP1, TRIB1, TRIB2, TRIM23, TRIM24, TRIM25, TRIM31, TRIM33, TRIM35, TRIM37, TRIM38, TRIM56, TRIM69, TRIP10, TRIP12, TRIP4, TRMT1, TRMT10A, TRMT44, TRMT5, TRMT6, TRMT61B, TRPM6, TRPM7, TSC1,
TSC22D2, TSC22D3, TSG101, TSLIG1, TSLIG3B, TSN, TSPAN1, TSPAN14, TSPAN15, TSPAN18, TSPAN4, TSPAN8, TSPEAR, TSPO2, TSR3, TTC14, TTC17, TTC39A, TTC39C, TTC4, TTC6, TTC7B, TTC9C, TTI1, TTR,
TUBA4B, TUBB2B, TUFT1, TUSC3, TXK, TXNDC12, TXNIP, TXNRD2, TYW3, TYW5, U2SURP, UBALD2, UBC, UBE2B, UBE2D3, UBE2E3, UBE2R2, UBE3B, UBE3C, UBE4A, UBFD1, UBR1, UBR4, UBR5, UBXN4,
UGCG, UGDH, UGT1A1, UGT1A3, UGT1A6, UGT2B11, UGT2B15, UGT2B7, UHRF2, UMOD, UNC13D, UNC5A, UNC5CL, UNC79, UNC93A, UNK, UPP1, UQCC1, UQCC4, UQCC6, UQCR11, UQCRC2, UQCRH, UQCRQ, URB2,
UROS, USF1, USO1, USP1, USP20, USP24, USP25, USP3, USP30, USP34, USP35, USP36, USP37, USP39, USP43, USP45, USP48, USP53, USP54, USP8, USP9Y, USPL1, UTP18, UTP25, UTP4,
UTRN, UTS2B, VAC14, VARS2, VASH2, VAT1L, VAV3, VCAM1, VCPIP1, VCPKMT, VEPH1, VEZF1, VEZT, VIM, VIPAS39, VIRMA, VLDLR, VMA12, VMP1, VNN2, VNN3P, VOPP1, VPS25, VPS33A, VPS37B,
VPS37D, VPS41, VPS45, VPS50, VPS51, VPS52, VPS53, VPS9D1, VRK3, VSIG10L2, VTI1A, VWA1, VWA5B2, VWA7, VWA8, WAC, WAPL, WARS1, WARS2, WASHC5, WBP1, WBP4, WDFY1, WDHD1, WDR1,
WDR11, WDR25, WDR26, WDR27, WDR31, WDR38, WDR41, WDR43, WDR45B, WDR46, WDR49, WDR53, WDR72, WDR74, WDR75, WDR82, WDR89, WFS1, WHR1, WIPF2, WSB2, WWC1, WWC2, WWTR1, XAB2,
XDH, XKR9, XPC, XPNPEP1, XPNPEP3, XPO1, XPO6, XRCC1, XRCC6, XXYLT1, YAE1, YAP1, YARS2, YIPF1, YIPF2, YJU2B, YLPM1, YME1L1, YOD1, YPEL2, YTHDC1, YWHAB, ZBED11, ZBED3, ZBP1,
ZBTB21, ZBTB37, ZBTB38, ZBTB40, ZC3H11A, ZC3H11D, ZC3H12C, ZC3H3, ZC3H7A, ZC3HC1, ZCCHC4, ZCWPW2, ZDHHC24, ZDHHC5, ZDHHC6, ZFAND2A, ZFAND3, ZFAND5, ZFAND6, ZFC3H1, ZFP36L1, ZFP42, ZFP91, ZFP91-CNTF, ZFYVE26,
ZGRF1, ZHX2, ZHX3, ZMYM2, ZMYND8, ZNF114, ZNF133, ZNF141, ZNF165, ZNF195, ZNF205, ZNF207, ZNF212, ZNF217, ZNF25, ZNF251, ZNF276, ZNF281, ZNF311, ZNF329, ZNF331, ZNF335, ZNF33B, ZNF367, ZNF391,
ZNF395, ZNF408, ZNF410, ZNF438, ZNF44, ZNF440, ZNF441, ZNF451, ZNF462, ZNF507, ZNF512, ZNF513, ZNF518A, ZNF552, ZNF561, ZNF579, ZNF608, ZNF609, ZNF623, ZNF638, ZNF644, ZNF649, ZNF652, ZNF653, ZNF66,
ZNF668, ZNF69, ZNF705A, ZNF706, ZNF717, ZNF721, ZNF775, ZNF782, ZNF804A, ZNF823, ZNF830, ZNF888, ZNFX1, ZNHIT6, ZNRD2, ZNRF3, ZPLD1, ZRANB2, ZSCAN12, ZSCAN16, ZSCAN31, ZSWIM4, ZSWIM6, ZWILCH, ZZEF1

Transcription factor: HNF1B (HNF1 homeobox B)
